# response to hydroxyurea

Organism: Arabidopsis thaliana
Source: Gene Ontology annotations
Aspect: biological process
Evidence codes: IMP mutant phenotype

Any process that results in a change in state or activity of a cell or an organism (in terms of movement, secretion, enzyme production, gene expression, etc.) as a result of a hydroxyurea stimulus.

Genes annotated directly (1):
- SUV2 (protein dimerization): involved in, IMP PMID:19619158; IMP PMID:19619159; IMP PMID:28556304

Identifier: GO:0072710
Synonyms: response to HU
Parent terms: is a response to nitrogen compound
